# regulation of programmed cell death

Organism: Gallus gallus
Source: Gene Ontology annotations
Aspect: biological process
Further genes annotated only to more specific terms: 607
Evidence codes: IEA electronic annotation

Any process that modulates the frequency, rate or extent of programmed cell death, cell death resulting from activation of endogenous cellular processes.

Genes annotated directly: involved in, IEA (5):
- AIFM2 (apoptosis inducing factor, mitochondria associated 2)
- CASP6 (caspase 6)
- CNTF (ciliary neurotrophic factor)
- SLC7A11 (solute carrier family 7 member 11)
- ZDHHC17 (zinc finger DHHC-type containing 17)

Identifier: GO:0043067
Parent terms: is a regulation of cellular process
Regulates: regulates programmed cell death
Child terms with annotated genes: regulation of apoptotic process (578); positive regulation of programmed cell death (226); negative regulation of programmed cell death (357); regulation of retinal cell programmed cell death (1); regulation of programmed necrotic cell death (11); regulation of ferroptosis (23); regulation of hydrogen peroxide-mediated programmed cell death (5); regulation of autophagic cell death (2)
